# oligodendrocyte cell fate specification (GO:0021778)

Organism: Danio rerio
Source: FishEnrichr library GO Biological Process GeneRIF Predicted zscore
Set type: genes predicted for the term from their co-expression with genes already linked to it

Genes (105):
ajuba, akt2, amotl2a, arf1, ascl1a, ascl1b, boc, cad, carm1, cav3, ccndx, cdh2, cdkn1ca, cdon, cemip2, cldn5a, col12a1b, col18a1a, col2a1b, col4a5, col4a6, crabp2a, cyp26c1, dag1, dbx1b,
dla, dlc, dld, dlx3b, dusp6, epha4a, ephb4b, ewsr1a, fbn3, fgfr1a, fgfr2, foxc1a, fras1, frem1b, frem3, fzd2, fzd7a, gli1, gli2a, gli2b, gpc4, greb1, her12, her8a, hoxb1a,
hoxb4a, hoxc9a, hoxd4a, igf2bp1, inppl1a, isl2a, jam3b, kdm6ba, lama1, lamb1a, mdka, meis1b, meis3, meox1, mmp15b, myh10, naca, nes, net1, neurog1, nkx6-1, nkx6-2, notch3, nr2f1a, olig4,
pard6gb, pitx3, plod1a, prpf8, qkia, rpl36, sec31a, selenoh, serpinh1b, smad1, smarca4a, smo, smyhc1, sox11a, sox2, sox9a, sox9b, sulf1, tfap2a, tfap2c, tnnt2c, tnnt3a, vangl2, vclb, wls,
wnt5b, yap1, ybx1, zbtb16a, zeb1b
